MP:0002418 increased susceptibility to viral infection
Mus musculus, Enrichr library MGI Mammalian Phenotype 2017

Set type: genes associated with a phenotype

Genes (88):
- Adar (adenosine deaminase, RNA-specific)
- APOBEC3B
- Arhgef2 (Rho/Rac guanine nucleotide exchange factor 2)
- Atf2 (activating transcription factor 2)
- Ccr2 (C-C motif chemokine receptor 2)
- Ccr6 (C-C motif chemokine receptor 6)
- Cd14 (CD14 antigen)
- Cd4 (CD4 antigen)
- Cd59a (CD59a antigen)
- Cd70 (CD70 antigen)
- Cd8a (CD8 subunit alpha)
- Cgas (cyclic GMP-AMP synthase)
- Cxcl10 (C-X-C motif chemokine ligand 10)
- Cxcr2 (C-X-C motif chemokine receptor 2)
- Dhx58 (DExH-box helicase 58)
- Dicer1 (dicer 1, ribonuclease type III)
- Dtnbp1 (dystrobrevin binding protein 1)
- Eif2ak2 (eukaryotic translation initiation factor 2-alpha kinase 2)
- Eif2ak4 (eukaryotic translation initiation factor 2 alpha kinase 4)
- Fasl (Fas ligand)
- Fas (Fas cell surface death receptor)
- Flt3 (FMS-like tyrosine kinase 3)
- Foxn1 (forkhead box N1)
- HLA-E
- Ifit1 (interferon-induced protein with tetratricopeptide repeats 1)
- Ifit2 (interferon-induced protein with tetratricopeptide repeats 2)
- Ifitm3 (interferon induced transmembrane protein 3)
- Ifnar1 (interferon (alpha and beta) receptor 1)
- Ifnar2 (interferon (alpha and beta) receptor 2)
- Ifnb1 (interferon beta 1, fibroblast)
- Ifne (interferon epsilon)
- Ifng (interferon gamma)
- Ifngr1 (interferon gamma receptor 1)
- Igha (immunoglobulin heavy constant alpha)
- Ighm (immunoglobulin heavy constant mu)
- Ikbkb (inhibitor of kappaB kinase beta)
- Ikbke (inhibitor of kappaB kinase epsilon)
- Il2 (interleukin 2)
- Il34 (interleukin 34)
- Il6 (interleukin 6)
- Irf1 (interferon regulatory factor 1)
- Irf3 (interferon regulatory factor 3)
- Irf4 (interferon regulatory factor 4)
- Irf7 (interferon regulatory factor 7)
- Irf9 (interferon regulatory factor 9)
- Jak3 (Janus kinase 3)
- Kcnj8 (potassium inwardly-rectifying channel, subfamily J, member 8)
- Kdelr1 (KDEL (Lys-Asp-Glu-Leu) endoplasmic reticulum protein retention receptor 1)
- Klrc1 (killer cell lectin-like receptor subfamily C, member 1)
- Lta (lymphotoxin A)
- Lyst (lysosomal trafficking regulator)
- Mbtps1 (membrane-bound transcription factor peptidase, site 1)
- Mmp9 (matrix metallopeptidase 9)
- Mst1r (macrophage stimulating 1 receptor (c-met-related tyrosine kinase))
- Mx1 (MX dynamin-like GTPase 1)
- Myd88 (myeloid differentiation primary response gene 88)
- Nfe2 (nuclear factor, erythroid derived 2)
- Pik3cd (phosphatidylinositol-4,5-bisphosphate 3-kinase catalytic subunit delta)
- Pik3cg (phosphatidylinositol-4,5-bisphosphate 3-kinase catalytic subunit gamma)
- Plcg2 (phospholipase C, gamma 2)
- Ppm1d (protein phosphatase 1D magnesium-dependent, delta isoform)
- Psmb9 (proteasome (prosome, macropain) subunit, beta type 9 (large multifunctional peptidase 2))
- Ptprc (protein tyrosine phosphatase receptor type C)
- Pycard (PYD and CARD domain containing)
- Rab27a (RAB27A, member RAS oncogene family)
- Reg3g (regenerating islet-derived 3 gamma)
- Relb (Relb proto-oncogene, NFKB subunit)
- Rigi (RNA sensor RIG-I)
- Rnasel (ribonuclease L (2', 5'-oligoisoadenylate synthetase-dependent))
- Samd9l (sterile alpha motif domain containing 9-like)
- Samhd1 (SAM domain and HD domain, 1)
- Sarm1 (sterile alpha and HEAT/Armadillo motif containing 1)
- Serpinb9 (serine (or cysteine) peptidase inhibitor, clade B, member 9)
- Sfn (stratifin)
- Sftpa1 (surfactant associated protein A1)
- Sftpd (surfactant associated protein D)
- Slamf1 (signaling lymphocytic activation molecule family member 1)
- Slfn2 (schlafen 2)
- Stat1 (signal transducer and activator of transcription 1)
- Stat2 (signal transducer and activator of transcription 2)
- Stx11 (syntaxin 11)
- Tap1 (transporter 1, ATP-binding cassette, sub-family B (MDR/TAP))
- Ticam1 (TIR domain containing adaptor molecule 1)
- Tlr3 (toll-like receptor 3)
- Tlr9 (toll-like receptor 9)
- Tnf (tumor necrosis factor)
- Tyrobp (TYRO protein tyrosine kinase binding protein)
- Xpr1 (xenotropic and polytropic retrovirus receptor 1)
